# Cerebellar Ataxia

Organism: Homo sapiens
Source: Enrichr library DisGeNET
Set type: genes associated with a disease
Resource: https://www.disgenet.org

Genes (562):
PCDH19, BSCL2, MT-ND6, PLEKHG2, XRCC1, NSD2, MT-TF, NDUFS7, BCKDHA, LMNB1, ARMC9, FMR1-IT1, SLC6A19, KMT2D, SCN1A, AP5Z1, CLN5, UBA5, AK2, PRICKLE1, HTRA1, MT-ND4L, CEP41, FXN, MT-TK,
SCN8A, CYP27A1, TINF2, CTSD, SNX14, VAMP1, KCNC3, PEX6, PIK3CA, TRIO, SETX, ATP8A2, GLRB, MICOS13, CYP7B1, SLC39A4, AAAS, CTC1, HGFAC, NDUFA11, PEX5, CCDC6, KIF1A, OGDH, CHD2,
SLC6A3, SDCCAG8, TMEM126B, GFAP, SCA30, MFSD8, COQ8A, LRPPRC, MLC1, NPC1, LYRM7, MT-ND2, FBXO41, MBD5, RGS6, TUBB, PCDH15, RNF168, MPDU1, ATN1, CPS1, MT-TL1, MT-TS2, PRKDC, SOX10,
COX15, MT-CO1, INPP5K, GRID2, CEP104, ABCC8, TUBA1A, STUB1, COX6B1, CACNA1G, SUOX, FGF14, RPL27A, ARSG, SMAD2, HSPA4, GLB1, MECR, TRIM10, PNKP, PNP, KCNC2, SEL1L, PRF1, AKT1,
PEX13, ACO2, MMP10, ERCC4, ABCB7, UEVLD, ZNF423, CALM2, ATP13A2, CEP78, CTDP1, BCKDHB, HACE1, MT-ND1, RPIA, HYLS1, CDK1, DNMT1, SCO1, TUBB2B, BBS1, FRMD4A, MT-TH, PIGG, CDH23,
SOX4, TCN2, PCNA, PLA2G6, HSPB1, GBA2, PEX16, GAMT, ANO10, NDUFA12, PDYN, MEF2B, ATXN1, MT-CYB, SDHA, SLC52A2, OPA3, COA8, SACS, SDHAF1, ERCC8, MT-TI, CEP120, SAMD9L, POLG,
TTPA, CAMKMT, NANS, TCTN1, DPM1, PPT2, GABRB3, KIF7, SLC6A1, NDUFB9, SYNGAP1, CISD2, NDUFA1, DLGAP4, HSPB2, ATXN3, STATH, AIFM1, KRIT1, MVK, PTRH2, APOB, ARHGAP26, MECP2, MMP1,
IFT140, ACHE, GOSR2, CLRN1, HARS1, COL18A1, GPI, B9D1, UCHL1, SPR, DNAH8, HEXB, GJA1, CIZ1, TOP2A, SIL1, ATAD3A, NDUFAF4, C19orf12, TDP1, ERCC3, ABHD5, FASTKD2, CTSF, UQCRQ,
SNORD118, EIF2B1, PEX26, GRM1, CHEK2, PDHX, NDUFS3, STXBP1, SLC13A5, ASL, ERCC5, TRAPPC11, APTX, WDR73, NDUFAF6, AARS2, MT-TQ, CLN8, BTD, CC2D2A, ANK1, TMEM138, SRD5A3, MTRFR, GAA,
HEPACAM, OFD1, PGM3, KLLN, FTL, MT-TE, SUCLG1, RAD51, GAD2, KATNIP, USP14, PMPCA, SEMA6A, MMP3, CP, GBA1, SUMF1, CSTB, FOXRED1, SPTBN2, CASP3, COG4, RRM2B, GABPB1, ATP2B3,
NOL3, PTS, VLDLR, NOP56, MINDY3, SDHB, PEX12, CHCHD10, SPART, SLC16A2, TACO1, VRK1, TGM2, ARV1, POLD1, ALDH5A1, PGK1, IFNG, STN1, NEU1, SPG11, SYNM, EEF2, ATPAF2, NUBPL,
COQ2, SGCG, DHFR, MPV17, ANKRD1, NDUFA2, KCNC1, NBN, ZIC2, PEX19, PPP2R2B, SPTBN1, COX14, FGF21, EIF2S2, GRN, ROGDI, MYO7A, SLC6A5, TPP1, POLR3A, TIMMDC1, XRCC6P5, CLN6, SNAP25,
GRIN2A, SLC9A1, AHI1, ERCC2, VPS13A, COA7, CDC25C, LETM1, ALG6, BBS4, CAMTA1, ATXN7L3B, TMEM237, SLC2A1, SUCLA2, FMR1, NDUFAF2, PRRT2, RAD17, PEX10, KLHL1, EDNRB, NPC2, GLRA1, PEX3,
PRND, TGM6, AFG3L2, ATCAY, NDUFS1, MT-ND4, TP53, ARL13B, TSHZ1, BCS1L, UFM1, RFT1, PLEKHG4, COA5, SURF1, DARS2, UROC1, OPHN1, PSEN1, NDUFA10, POLR3B, TERC, PEX7, GAD1, LGI1,
PANK2, COX10, FYN, LMBRD1, OGG1, TTBK2, AK1, NR4A2, CACNB4, PEX1, USH1C, KCNA1, TMEM216, DMXL2, NDUFS6, MT-TS1, GPHN, ITM2B, TMEM70, PDHA1, CACNA2D2, CSPP1, RNASE2, SERPINA13P, PRPS1,
SCARB1, HNRNPH2, NDUFB3, NDUFAF1, PIBF1, TERT, CACNA1A, ABCB6, NDUFAF5, UCN, MTTP, CALM3, GABRA1, POLR1C, GGT1, MT-TW, ANOS1, SNCA, RAD50, XPA, ZIC1, KCNJ10, PIK3R5, SLC46A1, PRKCG,
TERF2, CHEK1, SMARCB1, MARS2, TBPL1, MT-CO2, ASS1, SEC23B, ATXN8OS, KHDRBS1, MED13L, GRM5, DAB1, TPO, MRE11, ETHE1, DLAT, MCOLN1, NDUFS4, PAX6, TPK1, ATM, TSFM, KCND3, AUH,
NDUFA9, INPP5E, PRNP, IREB2, GCA, MT-TN, SFXN1, CAPN1, GJC2, PEX2, TBP, TTR, PLP1, AFP, NDUFS8, ARHGEF28, MT-ND5, TELO2, PTEN, COX8A, ADA2, MSTO1, ZFYVE26, GALC, TCTN2,
MT-ATP6, SYNE1, RUBCN, ALK, PHYH, COX20, LAMC2, ATG5, PML, RNF216, MT-TP, KCNN3, NF2, WDR81, MYO5A, SCN2A, SCN9A, BRAT1, LMNB2, CWF19L1, UBE3A, MORF4, C9orf72, KIAA0586, NDUFV2,
SLC6A8, SCN1B, HEXA, REV3L, CIB2, DBT, FN1, KCNA2, MT-ATP8, OPA1, ELP1, ERCC6, PNPLA6, GABRG2, PEX11B, ATXN7, SLC17A5, PEX14, DNM1, ZNF592, CCND1, TWNK, NELFA, SLC25A46, ATP1A3,
TDP2, ATXN10, DYRK1A, MKKS, NDUFS2, LY6E, EIF2B2, CALM1, PCYT1A, CA8, KCNA3, ATXN2, TBCE, PET100, SDHD, MT-CO3, AARS1, BEAN1, SNAP29, PPT1, WWOX, SDHC, NEFL, GMPPB, NME1,
ENO2, KIF1C, DCX, MKS1, NONO, NKX2-1, GSS, GABRB1, EIF2B4, TMEM67, CPLANE1, NDUFV1, RPGRIP1L, PMM2, CSF2, GJB1, NPHP1, CEP290, ACER3, SPG7, NLRP2, LIG3, DLG4, WFS1, USH1G,
HSP90B2P, HSPB3, NAXE, VHL, ARSA, TANGO2, ITPR1, DLD, NDUFAF3, TMEM231, ATP1A2, SPAST
